secretory granule maturation (GO:0061792)
Mus musculus, miEAA, GO Annotations indirect mature

microRNAs (3):
- mmu-miR-223-3p
- mmu-miR-34b-5p
- mmu-miR-758-3p
